positive regulation of forebrain neuron differentiation
Homo sapiens, Gene Ontology annotations

Any process that activates or increases the frequency, rate or extent of forebrain neuron differentiation.

Identifier: GO:2000979
Parent terms: is a positive regulation of neuron differentiation; is a regulation of forebrain neuron differentiation
Regulates: positively regulates forebrain neuron differentiation
Aspect: biological process
Evidence codes: IEA electronic annotation; ISS sequence or structural similarity

Genes annotated directly (1):
- PROX1 (prospero homeobox 1): involved in, ISS; IEA
